Set: climbing fiber
Species: Homo sapiens
Database: Harmonizome dataset GO Cellular Component Annotations 2023
Description: The axon of inferior olive neuron that projects to the cerebellar cortex, largely via the inferior cerebellar peduncle. They range in diameter from 1-3 um and are myelinated until they enter the granule cell layer. They give off collaterals to the deep cerebellar nuclei. They synapse extensively with the dendrites of Purkinje cells in the molecular layer, where each fiber branches repeatedly to climb along the Purkinje cell dendritic tree. Each Purkinje cell is innervated by only a single climbing fiber. (Gene Ontology, GO_0044301)
Link: http://amigo.geneontology.org/amigo/term/GO:0044301
Set type: cellular component
Association: gene-cellular component associations from curated gene annotations
Measurement: association by literature curation

Genes (1):
- DAB2IP (DAB2 interacting protein)
